Set: fpgs
Organism: Homo sapiens
Source: Harmonizome dataset GeneRIF Biological Term Annotations
Set type: biological term
Association: gene-biological term associations from literature-supported statements describing functions of genes
Measurement: association by literature curation
folylpolyglutamate synthase. This gene encodes the folylpolyglutamate synthetase enzyme. This enzyme has a central role in establishing and maintaining both cytosolic and mitochondrial folylpolyglutamate concentrations and, therefore, is essential for folate homeostasis and the survival of proliferating cells. This enzyme catalyzes the ATP-dependent addition of glutamate moieties to folate and folate derivatives. Alternative splicing results in transcript variants encoding different isoforms. [provided by RefSeq, Jan 2014] (NCBI Entrez Gene Database, 2356)

Genes (6):
- FPGS (folylpolyglutamate synthase)
- ABCC1 (ATP binding cassette subfamily C member 1 (ABCC1 blood group))
- DHFR (dihydrofolate reductase)
- TYMS (thymidylate synthetase)
- SLC19A1 (solute carrier family 19 member 1)
- GGH (gamma-glutamyl hydrolase)
